# PEA15

Organism: Homo sapiens
Source: Harmonizome dataset Pathway Commons Protein-Protein Interactions
Set type: interacting protein
Association: protein-protein associations from low-throughput or high-throughput protein-protein interaction data
Measurement: association by data aggregation

phosphoprotein enriched in astrocytes 15. This gene encodes a death effector domain-containing protein that functions as a negative regulator of apoptosis. The encoded protein is an endogenous substrate for protein kinase C. This protein is also overexpressed in type 2 diabetes mellitus, where it may contribute to insulin resistance in glucose uptake. Alternative splicing results in multiple transcript variants. [provided by RefSeq, Jul 2014] (NCBI Entrez Gene Database, 8682)

Genes (184):
SH3BGRL2 CKMT1A GDI2 PTPN11 TUBB4B DSG1 ATP1A1 PSMB5 ERC2 IGHG1 PAFAH1B1 PLD1 RAB35 LDHAL6A TWF2 CKM TPI1 TUBA1B DDAH1 ECH1 HADHB YWHAB SYN2 RAB1A PSMA6
PSMB2 TUBA4B MYO1C SGPL1 GEMIN2 PGK1 DCD PGAM1 HNRNPF TUBA1A AK9 THBS1 RAB3C PCP4L1 PDPK1 PSMB1 ENO3 ATP6V1G2 DNAJA1 IQGAP3 PSMA7 GRB10 YBX1 PSMB6 CKB
LPCAT2 UBE3B ANXA2 EIF5A UBC GNAI1 PSMA3 TRIM21 UBE2V1 HBA2 PRDX1 HIRIP3 PCP4 NUP188 SPATA24 DNM1 RCN2 SERPINH1 MAPK3 PSMB7 ABCD4 MYH9 FADD PANK4 ACTB
RNH1 FH UCHL1 HSPA6 MAP1B TUBB6 PPP3R1 MDH1 TUBB DPYSL2 PFDN2 DSP TUBA4A FLG2 FSCN1 FAR1 PEBP1 MAPK1 EXOC4 CPLX1 HNRNPA2B1 MAPRE1 PLD2 DRC4 PSMA1
RRBP1 EEF1A1 TUBB8 TERF2IP UBE2K SQOR XPOT CAMK2G VAMP2 QDPR ATP5F1A CALU OXCT1 FLNA GPC4 CALM1 NEFM HSPA8 ASPH PSMA2 FYCO1 LUC7L2 HSP90AA1 ANGPT2 NUDT3
CALB1 HADHA LGR4 DYNLL1 HSPA5 SLC5A3 PSMA4 SLC25A3 IQCB1 TUBB2A BOLA2 RPS6KA3 BPNT1 MSR1 SMN2 FLNC HSPB1 DTD1 NAP1L1 EMD PGD SKP1 AKT1 L1CAM TUBA1C
CEP290 FBXO2 ALB GUK1 HSPA9 MRPL16 GSTM1 EXOC1 ANKAR CNTNAP2 CASP8 GAPDH CALCOCO2 CDIPT PSMA5 ITGA11 RAB14 HTRA2 LOX SVOPL MAG TUBB3 PRKDC PSMB3 PRKCA
CRISPLD2 LTN1 ALDOA STXBP1 GDI1 HRNR GEMIN4 CAB39 SEC16A

Link: http://www.ncbi.nlm.nih.gov/gene/8682
